Disease: Vertebral wedging
Species: Homo sapiens
Database: DisGeNET, all sources
UMLS: C1695776
Class: Anatomical Abnormality

Score 0.1 to 0.3 (8):
- NPR2 (natriuretic peptide receptor 2)
- PTCH1 (patched 1)
- PTCH2 (patched 2)
- MBTPS2 (membrane bound transcription factor peptidase, site 2)
- SUFU (SUFU negative regulator of hedgehog signaling)
- FKBP10 (FKBP prolyl isomerase 10)
- IFT43 (intraflagellar transport 43)
- IFITM5 (interferon induced transmembrane protein 5)
